# MC180295

Organism: Homo sapiens
Source: Probes & Drugs

Targets (15):
- CCNA2 (cyclin A2): biochemical pActivity 6.63
- CCNB1 (cyclin B1): biochemical pActivity 6.86
- CCND1 (cyclin D1): biochemical pActivity 6.95
- CCNE1 (cyclin E1): biochemical pActivity 6.4
- CCNH (cyclin H): biochemical pActivity 6.26
- CCNT1 (cyclin T1): biochemical pActivity 8.3
- CDK1 (cyclin dependent kinase 1): biochemical pActivity 6.86
- CDK2 (cyclin dependent kinase 2): biochemical pActivity 6.63
- CDK3 (cyclin dependent kinase 3): biochemical pActivity 6.4
- CDK4 (cyclin dependent kinase 4): biochemical pActivity 6.95
- CDK5 (cyclin dependent kinase 5): biochemical pActivity 6.76
- CDK5R1 (cyclin dependent kinase 5 regulatory subunit 1): biochemical pActivity 6.76
- CDK7 (cyclin dependent kinase 7): biochemical pActivity 6.26
- CDK9 (cyclin dependent kinase 9): biochemical pActivity 8.3
- MNAT1 (MNAT1 component of CDK activating kinase): biochemical pActivity 6.26
